# Microglial cell, Dorsal skin

Organism: Mus musculus
Source: CellMarker 2.0
Tissue: Dorsal skin
Condition: normal

Marker genes (7):
- Osm (oncostatin M): experiment (PMID 30930146)
- Aif1 (allograft inflammatory factor 1): experiment (PMID 30930146)
- Ccr2 (C-C motif chemokine receptor 2): experiment (PMID 30930146)
- Tmem119 (transmembrane protein 119): experiment (PMID 30930146)
- Apoe (apolipoprotein E): experiment (PMID 30930146)
- Trem2 (triggering receptor expressed on myeloid cells 2): experiment (PMID 30930146)
- Cx3cr1 (C-X3-C motif chemokine receptor 1): experiment (PMID 30930146)

Cell Ontology: CL:0000129
Papers: A Subset of TREM2 + Dermal Macrophages Secretes Oncostatin M to Maintain Hair Follicle Stem Cell Quiescence and Inhibit Hair Growth. Cell stem cell 2019 (PMID 30930146)
